Organism: Rattus norvegicus
Source: Alliance of Genome Resources disease annotations
Evidence codes: IEA electronic annotation; IEP expression pattern

Associated genes (7):
- Igf1r (insulin-like growth factor 1 receptor): marker, IEP PMID:22758598
- Igfbp3 (insulin-like growth factor binding protein 3): marker, IEP PMID:22758598
- Fam20c (FAM20C, golgi associated secretory pathway kinase): implicated via orthology, IEA based on FAM20C (Hsa)
- Satb1 (SATB homeobox 1): implicated via orthology, IEA based on SATB1 (Hsa)
- Igf1 (insulin-like growth factor 1): marker, IEP PMID:22758598
- Ctbp1 (C-terminal binding protein 1): implicated via orthology, IEA based on CTBP1 (Hsa)
- Nr3c1 (nuclear receptor subfamily 3, group C, member 1): marker, IEP PMID:21751079

Further genes annotated to more specific terms (118):
- RT1-B (RT1 class II, locus B)
- S100b (S100 calcium binding protein B)
- Glra1 (glycine receptor, alpha 1)
- Klk4 (kallikrein-related peptidase 4)
- Sack1h (scaffolding CK1 anchoring protein H)
- Bcor (BCL6 co-repressor)
- 4933405O20Rikl (RIKEN cDNA 4933405O20 gene like)
- Tspear (thrombospondin-type laminin G domain and EAR repeats)
- Mmp9 (matrix metallopeptidase 9)
- Slc17a8 (solute carrier family 17 member 8)
- Sp6 (Sp6 transcription factor)
- Eda (ectodysplasin-A)
- Slc13a5 (solute carrier family 13 member 5)
- Lamb3 (laminin subunit beta 3)
- Grem2 (gremlin 2, DAN family BMP antagonist)
- Chsy1 (chondroitin sulfate synthase 1)
- Pex1 (peroxisomal biogenesis factor 1)
- Ptbp1 (polypyrimidine tract binding protein 1)
- Amelx (amelogenin, X-linked)
- Shh (sonic hedgehog signaling molecule)
- Clcn3 (Cl-/H+ antiporter 3)
- Hcn1 (hyperpolarization-activated cyclic nucleotide-gated potassium channel 1)
- Mmp13 (matrix metallopeptidase 13)
- Grin2a (glutamate ionotropic receptor NMDA type subunit 2A)
- Slc17a6 (solute carrier family 17 member 6)
- Rogdi (rogdi atypical leucine zipper)
- Ascl5 (achaete-scute family bHLH transcription factor 5)
- Dlx3 (distal-less homeobox 3)
- Camp (cathelicidin antimicrobial peptide)
- Pth1r (parathyroid hormone 1 receptor)
- Grin2d (glutamate ionotropic receptor NMDA type subunit 2D)
- Vps4b (vacuolar protein sorting 4 homolog B)
- Acp4 (acid phosphatase 4)
- Grin2c (glutamate ionotropic receptor NMDA type subunit 2C)
- Tp63 (tumor protein p63)
- Cnnm4 (cyclin and CBS domain divalent metal cation transport mediator 4)
- Edaradd (EDAR associated via death domain)
- Fgf10 (fibroblast growth factor 10)
- Ctsc (cathepsin C)
- Ikbkg (inhibitor of nuclear factor kappa B kinase regulatory subunit gamma)
- Idh3g (isocitrate dehydrogenase (NAD(+)) 3 non-catalytic subunit gamma)
- Il1r1 (interleukin 1 receptor type 1)
- Antxr1 (ANTXR cell adhesion molecule 1)
- Glrb (glycine receptor, beta)
- Fis1 (fission, mitochondrial 1)
- Gpr68 (G protein-coupled receptor 68)
- Slc13a2 (solute carrier family 13 member 2)
- Htr2a (5-hydroxytryptamine receptor 2A)
- Ctnnd1 (catenin delta 1)
- Atp6v1b2 (ATPase H+ transporting V1 subunit B2)
- Lef1 (lymphoid enhancer binding factor 1)
- Mfn1 (mitofusin 1)
- Ankrd11 (ankyrin repeat domain 11)
- Wdr72 (WD repeat domain 72)
- Gli3 (GLI family zinc finger 3)
- Tnfrsf1a (TNF receptor superfamily member 1A)
- Alb (albumin)
- Glra3 (glycine receptor, alpha 3)
- Fam20a (FAM20A, golgi associated secretory pathway pseudokinase)
- Slc17a7 (solute carrier family 17 member 7)
- Dspp (dentin sialophosphoprotein)
- Tnf (tumor necrosis factor)
- Polr3gl (RNA polymerase III subunit GL)
- Enam (enamelin)
- Cd86 (CD86 molecule)
- Smptb (polypyrimidine tract-binding protein)
- Ssuh2 (ssu-2 homolog)
- Slc24a4 (solute carrier family 24 member 4)
- Il1b (interleukin 1 beta)
- Cdh1 (cadherin 1)
- Gja1 (gap junction protein, alpha 1)
- Evc2 (EvC ciliary complex subunit 2)
- Brf1 (BRF1 general transcription factor IIIB subunit)
- Bmp4 (bone morphogenetic protein 4)
- Hcn2 (hyperpolarization activated cyclic nucleotide gated potassium and sodium channel 2)
- Nhs (NHS actin remodeling regulator)
- Fgfr2 (fibroblast growth factor receptor 2)
- Dnm1l (dynamin 1-like)
- Evc (EvC ciliary complex subunit 1)
- Pitx2 (paired-like homeodomain 2)
- Dkk1 (dickkopf WNT signaling pathway inhibitor 1)
- Traf6 (TNF receptor associated factor 6)
- Nfkbia (NFKB inhibitor alpha)
- Msx1 (msh homeobox 1)
- RT1-Bb (RT1 class II, locus Bb)
- Wnt10a (Wnt family member 10A)
- Tlr4 (toll-like receptor 4)
- Slc10a7 (solute carrier family 10, member 7)
- Col1a1 (collagen type I alpha 1 chain)
- Grin1 (glutamate ionotropic receptor NMDA type subunit 1)
- Cftr (CF transmembrane conductance regulator)
- Lonp1 (lon peptidase 1, mitochondrial)
- Odaph (odontogenesis associated phosphoprotein)
- Kdf1 (keratinocyte differentiation factor 1)
- Amtn (amelotin)
- Mmp20 (matrix metallopeptidase 20)
- Pax9 (paired box 9)
- Glra2 (glycine receptor, alpha 2)
- Optn (optineurin)
- Ltbp3 (latent transforming growth factor beta binding protein 3)
- Bmp2 (bone morphogenetic protein 2)
- Ptbp1-ps3 (polypyrimidine tract binding protein 1, pseudogene 3)
- Edar (ectodysplasin-A receptor)
- Fpr2 (formyl peptide receptor 2)
- Lrp6 (LDL receptor related protein 6)
- Grin2b (glutamate ionotropic receptor NMDA type subunit 2B)
- Itgb6 (integrin subunit beta 6)
- Polr3a (RNA polymerase III subunit A)
- Hmgn2 (high mobility group nucleosomal binding domain 2)
- Hcn3 (hyperpolarization-activated cyclic nucleotide-gated potassium channel 3)
- Relt (RELT, TNF receptor)
- Ifng (interferon gamma)
- Flnb (filamin B)
- Fgfr3 (fibroblast growth factor receptor 3)
- Cst6 (cystatin E/M)
- Ambn (ameloblastin)
- Smoc2 (SPARC related modular calcium binding 2)
- Wnt10b (Wnt family member 10B)

Disease: tooth disease
A mouth disease located in the teeth.
Identifier: DOID:1091
Synonyms: teeth disease; tooth diseases
Parent terms: is a mouth disease; is a Stomatognathic Diseases
Child terms with annotated genes: cerebellofaciodental syndrome (1); primary failure of tooth eruption (1); tooth resorption (2); dental fluorosis (4); teeth hard tissue disease (54); bruxism (1); Papillon-Lefevre disease (1); dentinogenesis imperfecta (2); dental pulp disease (10); Tooth Demineralization (7); Tooth Abnormalities (93)
